Disease: fibrolamellar carcinoma
Species: Mus musculus
Database: Alliance of Genome Resources disease annotations
Description: A hepatocellular carcinoma characterized microscopically by laminated fibrous layers interspersed between the tumour cells. The polygonal, deeply eosinophilic tumor cells arise in non-cirrhotic livers.
Identifier: DOID:5015
Synonyms: fibrolamellar hepatocellular carcinoma; fibrolamellar variant of hepatocellular carcinoma; hepatocellular carcinoma (fibrolamellar variant); oncocytic hepatocellular tumor
Parent terms: is a hepatocellular carcinoma
Evidence codes: IEA electronic annotation

Associated genes (4):
- Ca12 (carbonic anhydrase 12): marker via orthology, IEA based on CA12 (Hsa)
- Ctnnb1 (catenin beta 1): implicated via orthology, IEA based on CTNNB1 (Hsa)
- Fgfr1 (fibroblast growth factor receptor 1): marker via orthology, IEA based on FGFR1 (Hsa)
- Prkaca (protein kinase, cAMP dependent, catalytic, alpha): implicated via orthology, IEA based on PRKACA (Hsa)
